gata4
Danio rerio, FishEnrichr library GO Biological Process 2018

Set type: genes annotated to a Gene Ontology biological process

Genes (53):
- abraa (actin binding Rho activating protein a)
- abrab (actin binding Rho activating protein b)
- arnt (aryl hydrocarbon receptor nuclear translocator)
- bcl11bb (BCL11 transcription factor B b)
- ccnc (cyclin C)
- ccnh (cyclin H)
- ccnk (cyclin K)
- chuk (component of inhibitor of nuclear factor kappa B kinase complex)
- dpf1 (double PHD fingers 1)
- dpf2 (double PHD fingers 2)
- dpf3 (double PHD fingers 3)
- e2f7 (E2F transcription factor 7)
- e2f8 (E2F transcription factor 8)
- ebf1a (EBF transcription factor 1a)
- ebf1b (EBF transcription factor 1b)
- ebf2 (EBF transcription factor 2)
- ercc2 (ERCC excision repair 2, TFIIH core complex helicase subunit)
- ercc3 (ERCC excision repair 3, TFIIH core complex helicase subunit)
- gata6 (GATA binding protein 6)
- gdnfa (glial cell derived neurotrophic factor a)
- hif1aa (hypoxia inducible factor 1 subunit alpha a)
- hif1ab (hypoxia inducible factor 1 subunit alpha b)
- hif1al (hypoxia inducible factor 1 subunit alpha, like)
- kat8 (lysine acetyltransferase 8)
- klf1 (KLF transcription factor 1)
- klf4 (KLF transcription factor 4)
- LOC100334756
- lpin1a (lipin 1a)
- meis3 (myeloid ecotropic viral integration site 3)
- mybl1 (MYB proto-oncogene like 1)
- myod1 (myogenic differentiation 1)
- nfe2l3 (nfe2 like bZIP transcription factor 3)
- nr1d2b (nuclear receptor subfamily 1, group D, member 2b)
- nup85 (nucleoporin 85)
- raraa (retinoic acid receptor, alpha a)
- rarab (retinoic acid receptor, alpha b)
- rasl11a (RAS-like, family 11, member A)
- si:ch211-130m23
- si:ch73-21k16
- sox11a (SRY-box transcription factor 11a)
- sox11b (SRY-box transcription factor 11b)
- sox2 (SRY-box transcription factor 2)
- sox5 (SRY-box transcription factor 5)
- sox6 (SRY-box transcription factor 6)
- spx (spexin hormone)
- ssbp2b (single stranded DNA binding protein 2b)
- ssbp4 (single stranded DNA binding protein 4)
- tp53 (tumor protein p53)
- usp16 (ubiquitin specific peptidase 16)
- wbp2 (WW domain binding protein 2)
- wnt11 (wingless-type MMTV integration site family, member 11)
- zgc:114119 (zgc:114119)
- znf143b (zinc finger protein 143b)
